carbonate dehydratase activity
Candidozyma auris, Gene Ontology annotations

Catalysis of the reaction: hydrogencarbonate + H+ = CO2 + H2O.

Identifier: GO:0004089
Synonyms: carbonic anhydrase activity
Parent terms: is a hydro-lyase activity
Aspect: molecular function
Evidence codes: IEA electronic annotation

Genes annotated directly (1):
- CJI97_000363: enables, IEA
